Organism: Homo sapiens
Source: Harmonizome dataset HuGE Navigator Gene-Phenotype Associations
Set type: phenotype
Association: gene-phenotype associations by automated GWAS curation
Measurement: genetic association by text-mining

Genes (602):
ABCA1, ABCA3, ABCA5, ABCA6, ABCA7, ABCB1, ABCB11, ABCC1, ABCC2, ABCC4, ACE, ADAM19, ADAM33, ADCY2, ADGRG6, ADH1C, ADIPOQ, ADRB1, ADRB2, AGER, AGT, AHR, AHRR, AIMP2, AKR1A1,
AKR1C3, AKR1C4, AKT1, ALAD, ALDH1L1, ALDH2, ALOX12, ALOX15, ALOX5, ALOX5AP, AMACR, AMT, ANK3, APAF1, APC, APEX1, APOA2, APOA4, APOB, APOE, AQP5, ARG1, ARG2, ARHGDIB, ARHGEF38,
ARNT, ATM, ATP1B2, AURKA, AXIN2, BAG6, BAK1, BARD1, BAX, BCL2, BCL6, BCR, BDKRB2, BHMT, BICD1, BIRC3, BLM, BRCA1, BRCA2, BRIP1, BUB1B, C3, C5AR1, CALCR, CASP10,
CASP3, CASP8, CASP9, CASR, CAT, CAV1, CBR1, CBR3, CBS, CCL1, CCL11, CCL2, CCL5, CCN2, CCNA2, CCND1, CCND3, CCNH, CCR2, CCR3, CCR5, CD14, CD4, CD40, CD80,
CD81, CD86, CDC25A, CDC25B, CDC25C, CDC6, CDH1, CDK1, CDK4, CDK5, CDK7, CDKN1A, CDKN1B, CDKN1C, CDKN2A, CER1, CETP, CFH, CFTR, CGA, CHEK1, CHEK2, CHIT1, CHRNA3, CHRNA5,
CHRNB4, CLPTM1L, CNTN5, COL18A1, COL1A1, COL1A2, COL4A3, COL6A5, COMT, CRHR1, CRP, CSF1R, CSF2, CSF3, CSTA, CSTF1, CTH, CTLA4, CTNNB1, CTSH, CUL3, CX3CR1, CXADR, CXCL8, CXCR1,
CXCR2, CYBA, CYBB, CYP17A1, CYP19A1, CYP1A1, CYP1A2, CYP1B1, CYP24A1, CYP27B1, CYP2A13, CYP2A6, CYP2C19, CYP2D6, CYP2E1, CYP2F1, CYP2J2, CYP2S1, CYP3A43, CYP3A5, CYP3A7, CYP7B1, DAAM2, DBP, DEFB1,
DEFB103A, DEFB104A, DEFB4A, DHDH, DHFR, DIO1, DNAJC18, DNER, DNMT3B, DPP10, DRD1, DRD2, DRD4, EDN1, EGF, EGFR, EGLN2, ELAC2, ELANE, ELN, ENG, EPHX1, EPHX2, ERBB2, ERCC1,
ERCC2, ERCC3, ERCC4, ERCC5, ERCC6, ESR1, ESR2, EXO1, EZR, F2R, FAM13A, FANCA, FAS, FASLG, FBXW7, FGB, FGF10, FLCN, FN1, FOS, FOSL1, FOXA1, FOXC1, FTO, FUT2,
FUT8, FZD7, GABPA, GADD45A, GATA3, GC, GCLC, GCLM, GDF15, GGH, GHR, GLRX2, GPX1, GPX2, GPX3, GPX4, GSK3B, GSS, GSTA1, GSTA4, GSTCD, GSTM1, GSTM3, GSTO1, GSTO2,
GSTP1, GSTT1, GSTZ1, GYPA, HADHA, HAVCR2, HCK, HFE, HHIP, HIF1AN, HLA-A, HLA-B, HLA-DPB1, HLA-DQA2, HLA-DQB1, HLA-DRB1, HMGCR, HMOX1, HP, HRAS, HSD17B1, HSD17B2, HSD17B4, HSD3B1, HSD3B2,
HSPA1A, HSPA1B, HSPA1L, HSPB8, HTR1B, HTR1D, HTR2A, HTR4, HUS1, HYKK, ICAM1, IDH3B, IFNAR2, IFNG, IFNGR1, IFNGR2, IGF1, IGF1R, IGF2, IGF2-AS, IGF2R, IGFALS, IGFBP1, IGFBP2, IGFBP3,
IGFBP5, IGFBP6, IL10, IL10RA, IL11, IL12A, IL12B, IL13, IL13RA1, IL13RA2, IL15, IL15RA, IL16, IL17F, IL18, IL1A, IL1B, IL1RN, IL2, IL27, IL3, IL4, IL4R, IL6, IL6R,
IL7R, INSR, INTS12, IRAG2, IREB2, IRF1, IRF3, IRS1, ITGA11, ITGB3, ITGB5, JAK3, KCNJ2, KEAP1, KIF7, KLKB1, KRAS, KRT23, LCAT, LDLR, LEP, LEPR, LIG1, LIG3, LIG4,
LIPC, LITAF, LMO2, LMOD1, LPL, LRP5, LRP6, LTA, LTA4H, LTB4R, LTBP4, MACROD2, MARCO, MASP1, MATR3, MBD2, MBD4, MBL2, MDM2, MEST, MET, MGMT, MGST3, MIA, MIR155HG,
MIR196A2, MIR499A, MLH1, MLH3, MMP1, MMP12, MMP14, MMP2, MMP3, MMP7, MMP9, MPDU1, MPO, MREG, MS4A2, MSH2, MSH3, MSH6, MSR1, MTHFD2, MTHFR, MTR, MTRR, MUC5AC, MX1,
MYBL2, MYC, MYNN, MYO5A, NAA80, NAT1, NAT2, NBN, NCF2, NCOA3, NFE2L2, NFKB1, NFKB2, NFKBIE, NINJ1, NOD1, NOD2, NOS1, NOS2, NOS3, NPNT, NPSR1, NQO1, NR1H4, NR3C1,
NT5DC1, NUBP1, NUBP2, OCA2, OGG1, OPRD1, OPRM1, ORMDL3, P2RX7, PAK6, PARP1, PARP4, PCNA, PCSK9, PCTP, PDCD5, PDE4D, PECR, PGR, PHB1, PID1, PIM1, PIN1, PLA2G2A, PLA2G2D,
PLA2G6, PLAUR, PLK1, PMS1, PMS2, POLB, POLD1, POLI, POT1, PPARG, PPT2, PSORS1C1, PTCH1, PTEN, PTGER2, PTGIS, PTGS1, PTGS2, PTH, PTX3, RAB15, RAB4B, RAC1, RAD23B, RAD51,
RAD52, RAD54L, RAG1, RB1, RB1CC1, RERG, RET, REV1, RGS17, RGS5, RGS6, RIN3, RMDN2, RNASEL, ROS1, RRM1, RXRA, RXRB, SAT2, SATB1, SCARB1, SCGB1A1, SCUBE2, SEC14L2, SELENOF,
SELENOP, SEPTIN2, SERPINA1, SERPINA3, SERPINE1, SERPINE2, SERTAD1, SFTPA1, SFTPA2, SFTPB, SFTPC, SFTPD, SHBG, SLAMF1, SLC11A1, SLC19A1, SLC22A3, SLC23A1, SLC23A2, SLC2A1, SLC2A4, SLC30A1, SLC30A4, SLC39A2, SLC4A2,
SLC6A3, SLC6A4, SMAD3, SOAT2, SOD1, SOD2, SOD3, SOX9, SPAG16, SRA1, SSTR3, STAT1, STAT3, STAT6, STK11, SULT1A1, TCEAL1, TEP1, TERF1, TERF2, TERT, TFF1, TFF3, TFRC, TGFB1,
TGFB2, TGFBR1, TGFBR3, TGM1, THSD4, TICRR, TIMP1, TIMP2, TIMP3, TLR2, TLR4, TLR6, TLR9, TMEM169, TMEM26, TNF, TNFRSF10A, TNFRSF1A, TNFRSF1B, TNIP1, TNKS, TNS1, TP53, TP53I3, TP63,
TP73, TRPV4, TSG101, TSLP, TSPO2, TSPYL4, TYMS, TYR, UCP3, UGT1A4, VCAM1, VDR, VEGFA, WRAP53, WRN, XBP1, XPA, XPC, XRCC1, XRCC2, XRCC3, XRCC4, XRCC5, ZEB1, ZFPM1,
ZNF230, ZNF350

Set: Pulmonary Disease, Chronic Obstructive
